Organism: Homo sapiens
Source: Harmonizome dataset CTD Gene-Disease Associations (part 2 of 2)
Set type: disease
Association: gene-disease associations by manual literature curation
Measurement: association by literature curation

Genes, continued:
ANTXR1, MYCBP2, TMEM139, CSTA, ACKR3, TNFRSF10C, GALM, HMGN3, CTNNAL1, ANKRD10, SEMA5A, SERP1, NEXN, MAPRE1, PIGH, COX7B, PTPRE, TRIT1, GNPDA2, C6, TNIK, PSMA1, SLC16A6, PSMC4, GRB2,
TMPRSS2, ZCCHC24, CDC42EP5, SREK1, TMEFF2, CEBPZ, APLNR, LAD1, IGF2BP2, LHX6, STEAP2, ASCC3, EBNA1BP2, AP3D1, ZDHHC14, FAM43A, ORC6, LEAP2, YPEL3, TFAM, HNRNPR, RANGAP1, COX6C, HPD, NEK6,
ANGPTL2, KIF1A, FXYD3, TPR, GCKR, IRF3, PSME4, ARPC2, ITPR2, RBMS1, ARAF, BCHE, PCSK9, ST6GAL1, AHCY, HOPX, PPP1R3B, RARRES2, COX17, LBH, CABLES1, MERTK, HLF, RRBP1, HJURP,
CR1L, PRIM1, ATP6V1C2, CD22, SHH, ALDH7A1, HSBP1, BANP, MIR193A, VMO1, NDE1, NEDD8, CLIC3, ARIH2, PDGFD, SPIN4, TENM2, AGFG1, VRK1, YLPM1, CCDC68, TNK1, ELMO1, MYT1L, ATP13A3,
SLC16A5, DEPDC7, TAF15, ACYP1, FMO4, SELENOK, ITGB2, PRLR, HSD3B1, CCL15, NOS1, PSMB1, PAM, RAD54L, ANTXR2, PLEKHF1, IL4R, CRABP2, ACBD3, SLC7A8, PYGB, SGK2, DHRS4, DDX21, RPS6KA3,
CD151, MARCKSL1, DUSP14, CRY1, ACOT7, RPS10, APCS, MAL, CSK, SERPING1, SFTPA1, CYP8B1, DNMT3B, BEX1, SIPA1L2, TSPAN12, PTGES3, S100A14, VIL1, PBXIP1, SLC25A24, ECHDC2, ECHDC3, RCL1, RPS18,
BBS9, RPL18, ARID4B, PCBP2, TRIP12, SPCS2, EFNB2, ADH4, NR4A3, GAS6, EHMT2, PSMD4, TFAP2C, GGH, RDH11, CSE1L, ARHGAP11A, RIDA, CLIP1, PPM1B, ADRB2, HAVCR1, EBP, ALDH1B1, PSAP,
ACADVL, LCK, BACE1, INSIG2, TBC1D17, RGS18, TRIM29, PAQR5, OSBPL11, B3GALT1, TMEM200A, CYP4F8, DAPK3, DKK3, TSKU, LAMP1, FLNC, HACL1, PLCE1, NISCH, TJP2, H4C16, ALS2, COX7C, IQGAP1,
PELI1, SEPHS2, RCAN2, PHACTR2, DLGAP4, CHCHD3, KLF3, PRSS2, RSL1D1, SLC13A5, SLC30A10, DDX39B, CCNI, IL18R1, CXCL6, COXFA4, DPYS, RALGAPA1, OSR2, USF2, TNRC6B, BICD1, FYB1, DEPDC1, NAA38,
LRR1, PTPN11, IL33, NFIA, INS, NHERF1, LIPE, CD47, S100G, PLOD3, PPAT, FANCA, HNRNPA3, AFF4, CREG1, SLC6A13, FXYD5, RBM39, STX3, KNSTRN, PSMC1, SPARCL1, NCOA2, HP, PPA2,
KIFC3, IGSF6, DYNLL2, AGXT2, CTBP1, STT3A, TAF9, KCNJ16, EZH1, IKZF1, ASGR2, DDOST, ERMP1, RYBP, PRODH2, ARAP2, HDHD3, STXBP6, CREB3L3, JADE1, ACTC1, COL11A1, NCAM1, CXCL14, RUNX1,
SERPINA7, DSC3, CUZD1, JPH2, ULBP2, MIR99A, AAMDC, ATXN7, RALGPS1, RAB11FIP2, MEX3C, MRPS33, MTFP1, DNAAF11, TAC3, HSF4, TMSB15B, HOTAIR, LRP8, FBP2, HSD17B11, HDAC3, HDAC4, PRF1, FZD1,
RARRES1, CCPG1, FGL2, ABCC9, RAD23A, P2RY1, CD38, MT-CO1, F2RL1, ALDH1A3, PAX6, CPEB3, FLRT3, FCHSD2, WWP1, ARL3, ADSS1, INPP4B, TCF21, KANK1, FZD6, FZD8, FAF1, CDR2, CORO1C,
XCL1, SLC15A4, PKMYT1, TMF1, SEC23B, TMEM176A, MOCS1, HEATR1, ZCCHC7, DEPTOR, RERG, PGC, DVL1, PPM1G, SPATA20, RPN1, SLC48A1, TAPBP, SEC61A1, RASA1, GNE, SDS, TFAP2A, MAPK13, BMP1,
ST13, DNM1L, CAPRIN1, RUNX3, GLI1, HIVEP1, GPSM2, CYP51A1, FGF9, RASD1, SCP2, COL2A1, PHACTR1, NLE1, BCL2L12, DCTN6, BLTP3B, DOCK2, LMOD1, SC5D, EDF1, PF4, KLHL8, WHR1, ABCG8,
NDFIP2, STAB1, LY75, ARFGEF3, MIR93, PRR15L, TCF15, TMC7, RAB26, AKR1C4, HAVCR2, SEZ6, ADCK2, CFHR1, ATP13A1, POLR2G, ZBTB22, LMTK1, RCAN1, BTBD3, FANCI, PLD2, CCL19, NASP, ABHD4,
AGO2, FADS3, GREM1, DHRS2, MEF2A, SOX11, ABCC8, RDX, TNNC1, LYAR, SAMD4A, SLC38A3, CHCHD6, DAAM1, KLK6, RFC1, CASP8AP2, PTGES2, ONECUT1, NAV3, HDLBP, ATL2, LIMK1, BANF1, CD2BP2,
RGL1, AGTPBP1, CCRL2, COBL, AGTRAP, TIFA, RFWD3, FRK, SYT12, SEM1, ADRA1B, NR1D2, NOTCH2, PDHB, FSHR, AQP7, ACAA1, TTPA, SLC15A1, CCL8, ERBB4, CASP10, PYGL, ANPEP, GRIN1,
PSMD14, KLC1, H4C12, SALL1, QDPR, MR1, GGPS1, RNF19B, MIR494, APCDD1L, GLTPD2, CD302, RBX1, INTS6, ASB14, GPR155, TREM2, ICA1, RPS12, CDS1, SH2B3, MSH3, TSPAN4, PDX1, DCT,
BASP1, PLA1A, HPN, OTC, EIF1, ELAVL1, CWC27, EPB41L1, PRPF4, PRPF6, THEM4, SURF6, PARP16, RPL38, PGAP1, MEGF6, LRRCC1, TAF13, RGMB, MYH6, NEFL, ALDH1L1, CSAD, SLC39A10, ATF1,
CCT3, DLAT, IFNA1, COL4A2, DAP, CDK5, BCL10, GINS1, CCNL1, FOXN3, ZFHX4, SRSF11, FAM20C, POLE3, RGS17, DNAJB2, MMP15, PRPS2, NMU, ARRDC4, ATG12, PKP4, RPS11, IRF2, SERTAD2,
DAO, PCCB, SATB1, RIPK4, PANK1, PHF20L1, GLDC, MRAS, CCL1, CS, BMPR2, CD80, LHPP, ZNF593, NSD3, PTRH2, CMTM8, ONECUT2, TAF5, SEC22B, VAPA, KCNJ10, UBR1, AMDHD2, NELFA,
OGFOD1, CHML, GPAA1, MYOM2, SLC25A47, BICC1, HUWE1, NECTIN4, H2AC8, ST3GAL3, NT5E, IRF7, ATP5F1C, RAPGEF2, CRKL, MAPK4, ZMIZ1, SMAD5, ARHGAP22, PAFAH1B3, AGPAT2, CKAP2L, PIPOX, NPTX1, JDP2,
SLC39A1, EML2, DUSP16, SUCLA2, EIF2B4, RBBP7, CLIP4, GPM6B, RLIM, SLC23A2, COL12A1, ESD, LXN, RAMP2, MSN, CELF2, VDAC2, PLN, STAT5A, RBL2, CTSW, SMIM11, PRAG1, CDHR5, SYTL1,
ABRACL, LGI3, GJA8, MIR144, WDR37, HCP5, UNC5CL, PHF12, HMBS, ALDH6A1, LCP1, ADH7, KMT2A, SLCO1B3, PAK1, SSX2IP, EPHA4, BMPER, APBB2, NIPBL, UBE3A, REV3L, TBK1, KPNA4, KPNA3,
TRIM28, ABHD3, PCYT1A, BPTF, KHK, NPTX2, EVL, SHISA2, TIAM1, EPS8L2, RPL41, GCAT, FGFBP1, PAPOLA, CLDN11, HAO1, FBXO11, CHPF, RILPL2, NADK2, COL17A1, HOOK1, PRSS1, S100A16, CEP350,
CUEDC2, UBE2D1, MRPS25, MRTO4, H3C4, NIFK, BCAS1, GPAT4, WRN, AP3S1, PITX1, ORMDL2, AGFG2, PARP12, CA14, SH3BGRL2, MICALL1, CDH4, MED27, MLLT6, EPM2AIP1, FIG4, SART3, PLD4, BRMS1,
TMLHE, AHNAK2, FBN1, NPC2, SERPINB5, AXIN2, TPT1, INPP1, LRP4, FAM111A, PCM1, ABTB2, DNAJC10, GLRX3, TUBA8, BAIAP2, PELO, COL5A3, VIPR1, GPI, ZDHHC2, RBM14, TBX21, NDUFS8, E2F5,
FAM162A, CDV3, RGS4, PSMB2, FECH, OXTR, FOXA1, BCAR1, EIF2AK2, CYB5B, AQP9, SPATA18, KYAT3, PXYLP1, ATP10A, KIFC2, DYNC2LI1, LAPTM4B, NSUN2, KCNK3, YTHDF2, KLHL29, ZFP37, PGGT1B, EIF1AY,
MOGAT2, ABHD14A, SUSD2, TUBB1, IL15RA, HOXC6, UACA, FGGY, BPHL, VCPIP1, FOXK2, LNPEP, RSRC2, NFATC4, EFHD2, RPL8, ACSM3, NUP88, TRPM4, STAG2, PITX2, G2E3, MPST, IFRD2, APOBEC3B,
ALPI, PPIF, ITGB6, AK1, CPT2, HSD17B10, PSEN1, GREB1, OCA2, PYGO2, MIR19A, CELA3B, FBXL6, ZNF23, ASB5, CCDC141, CTSC, RGS5, KRT1, EFEMP1, GAD2, TYR, IP6K2, EXT1, MAP7,
ENTPD1, CKAP4, KIF4A, TCF12, MYO1E, LGALS7, HEXA, NEU1, COLEC12, OSBPL1A, NCALD, RIT1, HIBCH, CYP3A7, PICALM, USP1, OGFR, HLA-DMB, FOXF1, GTF2H2, RABGEF1, RNF125, PHF3, RPS25, SNAPC1,
ODF2, WDR5, POLR3B, TBC1D15, NUP93, H3-3A, LPAR6, KCTD1, HNRNPH2, RHOD, MICA, ABCA6, SNTB1, HECTD1, CLSTN2, FCGBP, MCEE, FRMD5, DMXL2, OPN3, FASTKD2, TSPAN3, CSGALNACT1, MYH1, GRIN2B,
BCLAF1, NFATC1, NTRK1, IDH3A, BGLAP, ADCY6, NUCKS1, SERPINB8, FANCC, SERINC2, DNAJC12, NOP58, FXYD2, CENPI, PMVK, GTPBP2, CAPNS1, PSD3, TNNI2, MLLT11, CD93, TINF2, SLC25A13, ZBTB10, CDC42BPA,
MYO1B, AKR1D1, IFNB1, RXRG, SLC22A8, TRIM9, RRP1, CALHM2, CLXN, MCF2, ICOSLG, TOP3B, NDEL1, TC2N, ABLIM2, EEIG2, LHX8, USP10, MAP3K20, CDH16, RAD54L2, HDAC8, MRM3, ATL1, EXOC3,
MPP1, DR1, OTUD6B, H2BC8, VRK2, SEC13, MYOM1, PEX14, MARCHF2, RWDD3, SUZ12, GAK, CPNE3, SRFBP1, ZBTB4, MEP1B, NSMCE2, SMPDL3B, ASPHD1, NAAA, UBE2E2, CAPN7, ST6GALNAC5, YIPF5, CPEB4,
DAG1, MKNK1, CDCA2, AUH, STARD4, KIF18A, CASK, GNB1, POLE, CD3D, PRKAA2, HMGN2, TACC1, INA, GPLD1, GNL3, MBNL1, CRYM, CLDN3, PIK3CD, S1PR3, BBX, PNPLA8, ATG7, CD55,
SLC22A7, PLCG1, NOX1, CLIC4, GRIA2, ACTG2, TNFRSF19, ELOVL5, CBX3, SLC6A12, UBQLN1, GRK3, TMEM158, PGM3, PFN1, ASCL1, MOGAT1, MEX3B, MYH11, SRPX, LPIN2, CXCL13, NR1H4, BEX4, OSR1,
ASXL2, FAM149A, ATP10D, HCFC1R1, ERO1B, PSMD5, IMPDH1, ABCA12, NRBP2, CSPP1, ATP6V0B, TICAM1, POPDC2, CD109, NRG4, SSPN, CCDC90B, PIGP, NT5C2, C1GALT1C1, OSBPL8, MARCHF7, RNPS1, CTHRC1, CD1D,
CEP68, SEPTIN6, PRRG4, MRPL9, PIK3AP1, PPM1K, MAGI2, GBP6, PDE4C, PSMA2, TRPC6, ITGA1, HPGDS, APOC2, ITSN1, TMED2, RHBG, F13A1, REEP6, PSEN2, PPRC1, ETNK1, TRPV2, UBE2H, ATXN3,
HMGCL, OAS1, SLC12A3, SLC41A2, SOCS2, ABCD3, MTTP, PPARGC1B, TMEM256, MIR210, SAMD5, GDAP2, KLK7, H4C6, LETM2, MECOM, DNAJB3P, AAMP, RPUSD2, SLC9A9, SUGCT, SLC17A2, ABI2, TPD52L2, PLCL2,
PREB, CBX6, NIPAL2, MCM8, ACAD11, LACTB, DDX10, CIB2, MAP4K1, GYS1, PRPF40A, URB2, SART1, PRMT7, SLC46A3, RYR3, HLA-DRA, PHKA2, C2CD2, OSTC, ABCA8, LYPLAL1, RSU1, MYH2, CD69,
AVPR1A, ACADSB, PAGE4, GNA12, EXOSC2, CCNH, SLC38A4, MID1IP1, SON, FAM107B, SPC24, C1orf216, CYP2B7P, IL6ST, SLC8A1, ADH1A, CD52, APOM, DHODH, PFKFB1, CDK5R1, ETV4, SMARCA2, MSX2, PPM1A,
COBLL1, DENND2B, SDCCAG8, TEAD1, SSB, OBSL1, CCNDBP1, CTTNBP2NL, HOXD1, RBCK1, ZKSCAN1, SLC24A3, NFX1, PDE8A, FEM1C, CENPW, EPHB3, SHB, SH3RF1, ANKRD17, UBE2V2, LILRB4, PDZD2, QKI, NOXO1,
SLC16A12, CCDC88A, UGT2B28, RPL14, GNPDA1, NUCB1, PAFAH2, DDIAS, BLCAP, TACC3, UCP3, MIR96, H2AC11, MRPS17, TRAPPC3, CRISPLD1, ASAP1, ASAP2, ICAM4, NT5C, MTERF2, VIT, CASKIN1, C21orf91, SLC5A5,
GAP43, SKIL, NID2, NANOG, CXCR3, CST6, SYN1, CNTF, ATP5F1E, TCF3, ATP2A1, BCR, KLKB1, RPS6KA2, CACNA1A, CDH5, EFNB1, MXD1, TNNI3, RET, RAB5B, SOBP, CEP290, ZC3H11A, DNAJC7,
MPC2, CBLL1, TRIM54, SCRN1, OAZ2, AP3M1, JPH1, LAT2, SH3YL1, CD3E, EBI3, CDKAL1, FAM110B, RNF6, TTC39C, TMTC1, RCBTB2, PPP1R9A, PRICKLE2, LURAP1L, LYSMD2, RPS6KC1, SSBP2, TOX, HCFC1,
GPCPD1, MOSPD1, MCFD2, THY1, TNFRSF9, GLUD1, PFN2, SLC13A2, ABCF1, KLF15, SERTAD1, IDO1, IQGAP2, PIK3CA, CYP2C19, GART, ATP5PO, PAPPA, APOA5, SGO1, TNS3, RPL27A, SLC16A10, CLDN2, ARF1,
PRKCH, RANBP1, PLCB4, MIRLET7B, SUPT5H, OSGEPL1, DCTN3, DENND1A, SALL4, ADAMDEC1, EPB41L4A, GP2, MRPS23, ZFP62, PIP4P2, NUP62CL, BMERB1, TRPC2, COLEC11, CD99, MEP1A, CTNNBL1, BTBD7, ARL6, CAMTA2,
FKBP14, UBA5, GNS, RPL7A, SKI, NIF3L1, XIST, TMED3, LARGE1, MAMDC2, ARHGAP24, CUX2, UBR4, NCKAP1, CDCP1, SPINT1, HJV, MTA1, WASF2, SLC30A5, SMARCD2, SLMAP, NUP54, PARP9, TMEM14A,
ACOT9, PEX3, MBD4, ZSWIM6, UGT2A3, POLG2, TBCE, CSF1R, SERPINA1, UTY, ATP8B4, SPIDR, SERPINB9, ALDH3B1, CXCR1, TM7SF2, PMEPA1, FUT8, FSCN1, MSX1, SYK, GDF10, IL16, SOAT1, HNRNPDL,
BAZ1A, MAT2A, FABP7, VASP, CYP27A1, FKBP10, SULT1D1P, TMC5, GLIPR2, GLTP, CLSPN, CD5L, SCAF11, TMEM45B, AGPAT4, CCNO, GSTO2, NPEPPS, NSFL1C, STRBP, NDUFB6, SP4, LPGAT1, EIF1AX, GDE1,
KIF2A, SLC30A3, SLC16A4, TNK2, PLIN4, NUAK2, SEPTIN9, MYO7A, LDHD, COL4A5, PLPPR1, IRF4, OXR1, TLR5, SAA4, ABCB11, TNPO1, TEP1, PRPSAP1, FHL1, ACSS2, NOTCH3, TNFRSF25, HNRNPK, RAP1A,
RPA2, TSC1, CAMK2N1, SMC1A, SPRR1A, PSMC3IP, PPP2CB, ITPR3, CDX4, CYP4X1, LZIC, TTC12, FZD10, APBA1, BPIFA1, ARL15, TESK2, IGDCC3, KCTD9, RPE, WARS2, MSL1, ALDH1A2, LUZP1, FBXW2,
PNMA1, LSM2, RAI2, RFXAP, REXO4, ICE2, PCBP3, MRPS31, TRIM39, PRKAR2B, CCN3, CLDN5, SLCO4A1, SLC25A5, STK39, ANAPC5, NUDC, PPIH, EPHA5, TMBIM1, GLG1, SPATA7, DAPK2, CLIC5, PKD1,
CMTM6, HSPB3, SCN3B, RNF145, ERAP1, IGF2BP3, TOMM70, TRAM1, MFAP2, TFB1M, TAOK3, FASTKD4, AFAP1, GFOD1, EHD2, METRNL, ASF1A, SMN1, HECA, RNF14, MBNL3, DNAJC5, FAABTP, CDS2, SPA17,
KAT6B, TMEM43, SLC6A2, SLC9A1, SMPD1, ELL2, IL6R, RPS6KA5, CDA, CACNA1G, TLR6, SLC25A1, ACSL6, PPP5C, NOVA1, RPS17, GDI1, SLC25A36, AGPS, HLA-DQA1, NFATC2, NIT1, ANP32B, MFHAS1, ACSM1,
UBR2, UAP1, DGKA, CENPH, NPDC1, PATJ, SEPTIN4, KHDRBS1, MYCBP, PTPRS, ACP2, CCNT2, PABPC4, PACSIN2, COL13A1, STX1A, ITGA5, SLC31A1, NKAIN1, HLA-F, PLA2G12B, CAMSAP1, ALPG, ARHGAP21, WDR75,
CDC50B, LRRFIP2, HS3ST3B1, BCAS3, A1CF, MLKL, ZNF165, ACAP2, PPP4R4, PRDM8, CHD3, SH2D5, AOPEP, THUMPD1, DIS3L2, UROC1, AMOT, WDSUB1, VSIG4, SPATA2L, YIPF3, PDHA1, ANKRD37, GH1, MMP8,
FGF10, PIK3R3, SGMS1, LIPG, MYO18A, CCL21, PCDHB6, MUL1, RANBP3, RABL2A, WT1, FXN, SCT, ATP5ME, PDCD2, RAD21, ATP2A3, EIF4G3, KCNJ8, PDLIM4, ATP5MG, MARS1, TAGLN2, PTPRN2, SCHIP1,
MPC1, ANAPC1, HOXA5, DOCK9, RNF128, RNASET2, CLK4, ARMCX3, MT1B, KIF14, COQ3, SGK3, IFNAR2, CUL4A, FA2H, NEO1, MED13L, SATB2, ITGAM, CSF3, RETN, KYAT1, HYOU1, ASPA, NME2,
ILK, UGT2B17, DYNC1I2, CRCP, POGK, DOCK1, ABCB7, SIAH1, ZNF148, SNAPC5, SPATA6, PACC1, UGT8, SLC7A9, AGO1, IL18BP, SUGP2, PRDM16, SLC43A2, PRPF39, CTR9, SLC5A9, BTAF1, GAPVD1, CNOT2,
SDR16C5, TBC1D7, DYNLRB1, DOK5, CEP85, IK, MTCH2, N4BP2L2, IFI35, CNBP, SEC14L1, TROAP, HLTF, ARIH1, PDGFRL, CSF3R, MYO1D, TIMM8B, MNS1, FLI1, EML4, RPLP1, DPEP1, RBPJ, PARP2,
MUTYH, SNRPB, ARL5B, LTBP2, CDK9, PIK3CB, MOCOS, SPRY1, BMPR1A, TRPV1, COX5A, LRP2, PFKL, PYGM, PXN, LOXL1, GNRHR, SFTPC, PTAFR, LAMC1, EIF4A2, NCOR1, MYB, SLC1A3, TAC1,
NPY, CDC37, RASA3, FERMT2, PIDD1, OSM, CCAR1, ZFPM1, ZBP1, BCL6B, DPT, GMDS, DDX39A, MMP16, ETF1, TCF7, ST8SIA4, GMPPB, TRA2B, NCF4, EHD4, BAZ1B, SRI, MBD2, IQGAP3,
SCAMP1, PHYH, NOCT, ANG, CRYZ, PSME1, TXNRD2, PYCARD, GAST, HEMK2, HOXD3, DENND2C, CEP43, AEBP2, PGS1, EFCAB7, GRTP1, DENND4A, VILL, AKIRIN1, ABHD17A, NCAM2, PTPN9, GEMIN2, CBR4,
NAGLU, CYP4A22, OIT3, ACY3, BRF2, AFF1, ABI3BP, S100A2, MCOLN3, ISCU, BRMS1L, LYVE1, FBXL7, COL4A4, PIGK, IFI27L1, OVOL1, ABHD15, ARHGAP19, RNF186, MIR663A, SKIC3, CLTC, AKR1E2, KNOP1,
NSRP1, ZNF114, BPIFB1, TMEM86B, PPP1R37, THAP10, LINC00261, MYLIP, PEX11A, PTPN12, USP9X, GTF2H1, LHX2, PDP2, RAD54B, ARHGAP26, GALNT3, EIF4EBP2, TLN2, MYO10, FOXJ1, MAGED2, BACH2, ELK3, ESPN,
TPBG, NDST1, CD163, PGAM2, SERPINA10, TRIO, ZMYND8, BCKDHB, SLC19A1, GRIA1, CALCA, DYNLL1, PHEX, GNAS, CD83, HAND2, TSG101, RBBP5, PPP4C, CDK8, CCR8, CHST8, UNKL, PNLIP, TCERG1,
RSF1, SLC75A1, MIR150, IMMP2L, ANKRD33B, GTF3C1, TMEM204, HOOK3, LEO1, BRD1, TM2D1, APOF, NEK7, AOC3, BRI3, PIK3R5, IGDCC4, TMSB15A, ZC2HC1A, GPR176, ZNF395, P3H2, EMC9, SENP7, TAX1BP1,
CAMSAP2, CDK10, NUDCD1, MTA3, FLII, KHSRP, IFI44L, DEGS2, TRIM33, STING1, ZBTB2, SEC23IP, EIF2B2, SRSF4, RNF152, RNASEH1, KCNG1, CUL2, FAM171A1, C1QTNF6, PSME3, DNAAF1, ACER3, FAM13B, CBX7,
MRPS18B, AQP8, AMIGO2, RGS19, MAN2B1, JMJD1C, EFEMP2, FARSB, FNBP1L, LGR5, SLC28A2, GFPT1, AIFM2, FILIP1L, EHD1, CD276, CISD1, ABHD14B, RPS5, ATG5, AK2, HK2, PODXL, LPCAT1, RIN2,
PKIB, RPS24, ARPP19, SLC14A1, MPZL1, PSMA3, IER5L, SEC31A, RAPH1, TNFRSF8, SFXN2, ABCF2, NME7, LRBA, TOLLIP, RAB32, TAF9B, TM4SF19, ARHGAP44, KRT6C, IPO8, TNS2, SELENOO, KLC4, CHST13,
GATD3, ATP6V1E2, FAM193B, ALPK1, ACBD6, FEZF1, SLC38A11, TMA16, MAPDA, CNOT10, ZNF440, ADPGK, SAP30, PDSS2, EPB41L2, INPP4A, PPP1R13L, RAB6B, PDXK, MRPS2, EMD, TSPYL4, HERC1, PPHLN1, RFLNB,
CAMK2D, RPGRIP1L, MAN1A1, AKIRIN2, FNDC1, MATN3, RREB1, IL13RA1, MAEA, PARP4, FAM171B, NLRP12, FILIP1, NR2F1, RAC3, CLCN4, REPIN1, ERC1, DLL4, DLX4, CPB1, PLEKHB2, NRBF2, MICALL2, IGFBPL1,
CPPED1, TSSC4, PANX2, LRP12, NPNT, EARS2, TEX2, UBE2E1, CLDN14, RASGEF1B, SLFN5, RBM19, METTL6, PDS5B, TAP2, WDR1, PSMD8, OMD, MGAT2, CPOX, MAP2K7, TUBG1, PPP1R2, NDUFA3, PRKAB2,
CNTNAP2, CXXC5, KLF11, TRIM63, COX8A, LAMA4, CPN1, CLMN, SCN1A, CTBP2, F11, FBXO9, SLC20A2, PPP1R1A, UPB1, ACVR1C, TUFM, GAS2, FKBP1A, NR5A1, DEPP1, SLC16A3, WIPI1, ADORA2B, ITGA2B,
LAMB2, NCOA7, LYZ, NMT2, RGS10, MYOD1, CYP2J2, DHRS9, PRDM1, SARS1, NAB1, PRKCQ, MPHOSPH9, UBE2R2, CEMIP, CAPZA2, FRAT1, SH3BGR, MANSC1, IGKC, IFI16, STARD10, USP31, IGSF11, COL22A1,
CREB3, MAP3K2, DERL2, RAD52, FNDC3A, MRPL24, BHMT2, PARD6B, TCIM, HAUS4, SIRT5, NAGA, FN3K, MARCHF3, SIK2, ATP11C, ZCCHC8, ELF2, PLEKHG3, SNRPE, SLC4A11, MRPL2, DYM, EID3, DESI2,
ARPC5, LTV1, CRYBG1, STUB1, CLDN15, HPS3, MYO5C, RDH16, RRP12, NCOA3, PRKG1, STC1, FABP2, PLAGL1, SLC6A9, CYP2D6, RAB27B, PDE7A, SLC4A7, ARHGAP29, SLC27A5, TRAF5, DYRK2, ZAP70, CTPS1,
YY1, OGN, SIRT2, CAMP, IKBKE, PASK, AACS, SMOC2, CLTB, DAP3, BZW1, ITGA10, FAN1, PKD2L1, GPN3, HM13, ANKRD39, PTCHD4, GIMAP7, DIRAS3, C3orf52, TNFRSF13C, SRGAP3, UHRF2, SLC35E2A,
HSDL1, BRIX1, CYP26B1, PTGER2, PTPRC, ERN1, SYT7, DMRT2, TRIP6, CLPTM1, IL17RA, AP1M2, EPB41L3, CDADC1, NUP107, DONSON, MIR155, CLEC4F, NOP53, RAB40B, PLSCR2, FZD3, ESCO1, GNPTAB, GALNT11,
DCAKD, SLC66A1, KCTD5, GET1, KLHL23, BRAP, DHTKD1, FARSA, HACD2, ACOT12, DDX20, RAB2A, SUSD3, SLC26A11, ARHGEF18, EFNA4, NIBAN2, PDRG1, HOMER3, PRELP, TXNDC9, PKDCC, MALL, SRPX2, ERI2,
RAB11FIP1, TMEM116, ARL8B, ASB9, LDB2, PI4KA, ACTN4, SCNN1A, EDN2, CUX1, FOXP2, NTSR1, UCHL1, DBT, SLC22A3, NCEH1, S100A1, TEF, MAG, HIVEP2, CYP39A1, SLC7A1, GNAI1, NPPA, GAMT,
STAT6, CA9, MECP2, TEK, CPEB2, CYP2A6, DHX9, SMAD6, SLC51B, PRKAR1A, PLXNA2, GMFB, SARDH, NDUFA7, CCT7, PSMA6, GSPT1, TLR1, ARHGAP18, LAMA2, RPL22, PHIP, HSD17B1, SYT5, NGLY1,
RAPGEF5, SPAST, MOS, MOK, CAB39, SMIM14, HK3, MRPS18A, NRARP, CLIC6, MRPS28, DNAJC21, PTPA, LIMS2, TMX4, CGN, NDUFAF4, ZFYVE16, LANCL1, ZFX, ORMDL3, EPHB1, NCK2, FAM110C, RPGR,
RPL34, UBE2M, PLXNB1, MFAP5, FRMD8, PRMT5, STAM2, SLC25A16, CDC37L1, PPIL4, ECI2, MIA, MOB3B, PRR16, PPM1H, STYX, SKIC8, TRIM37, SPRR2A, SUGT1, GRAMD2B, PTMA, MAP3K7CL, GPR150, RASL11B,
SLC4A2, SSR3, DCAF4, UBE2D2, MRPL47, MIR497, SGIP1, CTDNEP1, TRNT1, ARRDC2, GAA, TRO, AJUBA, ATP6V1D, TLR8, CDIP1, EIF1B, TMEM203, CYP2A7, PKHD1L1, ZBTB35, ZNF292, FOXJ3, TSC22D4, ADAMTSL1,
SCAF8, IQCK, LYRM2, PPIL6, ZNF195, EDARADD, HBP1, IFNGR1, VPS13D, KIDINS220, ASTN2, GAS2L1, HLA-G, RAPGEF6, MARK3, CD27, LSM6, CTSA, COPS4, DNPEP, SLC22A23, DGCR8, SPG7, MBOAT1, ACBD4,
B4GALT5, LIG3, EXOSC9, ZBTB1, PORCN, RNF141, MMP17, SDAD1, EPHB4, GMPPA, TTC9, SPEG, IGHM, SULT1A2, LMO2, PRMT3, BPGM, UHMK1, NECAB1, ENPP5, RCOR1, UBAP1, SERTAD4, PRR11, HIVEP3,
BLOC1S6, HSPA13, CENPQ, CHDH, STX12, ALDH3A2, LTBR, PLIN3, GAS7, CATSPER4, GATA1, UBE2N, LIMA1, ELOVL3, CCDC162P, BTNL8, RNF169, GUCY1A1, RBL1, CYP2C9, CDH17, IL10RB, CD48, TMEM37, C8B,
KCNK1, TOMM20, SLC22A9, UBE2B, OXCT1, CCT6A, SRSF3, CYC1, ELOVL2, ZFP91, DDX24, LCT, TIGAR, ARMCX2, HIRIP3, CHD1, RAB24, PNKP, RPL30, UBE2S, LRPPRC, RO60, NINJ2, SPSB4, SLC6A18,
SLC25A12, ERBIN, NDUFC2, CLDN23, ARHGAP10, RPL26, TRIM32, RPS21, WDR3, DYNC1LI2, FBXO31, NFS1, PDCD10, C4BPB, GEMIN6, ANGPTL3, RHOJ, CENPL, KDM5A, SLCO4C1, MED10, TTL, GHRL, TM6SF2, WDR36,
RNMT, NAT8B, BCAM, NIN, GBP3, FTMT, FBXO15, DXO, PCYOX1L, SLFN12L, PAOX, BCAP31, WDR82, MIR143, TAF1C, ZNF655, SNAPC4, MPND, MTFR2, HEATR5A, CPO, TPK1, FAM117B, SGSH, LAG3,
ACSM2A, IQCB1, DHX38, SDK1, SLC28A3, GFOD2, MRPL52, ASPDH, ATP6V1B1, NSMCE1, IFT22, GSTCD, PLEKHA7, FOXI2, ZBTB21, TYW3, ZMYM4, CLRN3, TAF1A, KLHDC7A, UGT2B15, ITGAL, NBL1, VGF, HCK,
ADCY7, FRZB, ATP5PD, NME4, PPP3R1, IL17RB, TACSTD2, NFATC3, MDH1, TCEA2, GNG5, HSPB2, VAMP5, GGCX, MBD3, VPS13B, EHMT1, DEXI, SLC6A20, AGAP1, MXRA7, ATRNL1, NODAL, STK38L, AP3M2,
GLRX2, TNXB, IRAG2, ULK2, FNDC5, PAG1, BAG5, UCHL3, GALNT2, PDE8B, ELL3, NMB, TERF2, GRPEL2, RRP1B, COPG1, NEB, ZNF354A, RTN4IP1, VARS1, TLK2, SAMM50, PARM1, KDM6A, BATF,
MREG, SNX9, PLEK, GRHL1, CDK5RAP2, SAC3D1, ABTB3, DMPK, TNFSF13B, MIB1, HACD1, PES1, KRT80, NCOA1, RHEB, KCNE1, CLIC1, FNBP1, RBBP8, EZH2, GLI2, AK3, MAP2K5, CRK, NF1,
ATP2B2, SLCO1B1, OAZ1, KCNS3, UBE2A, MIR31, COL16A1, TSPAN13, RAPGEF3, PSMD10, MND1, INSM1, IGSF9, P2RX5, RPS26, HNRNPD, ITM2A, LHFPL2, PTPRCAP, EHF, PSMD2, GAB2, GTF2F2, CLK3, MIR204,
TRIM27, HLA-E, IPO7, STARD13, TMX1, ASAH2, TMEM156, JMY, AMPD2, NDUFB3, STEAP3, RNF34, EIF6, VAMP4, FOLR2, CBLC, IFT172, GLCE, SPINK4, NETO2, RNF213, PVT1, PDE6B, PMPCB, POLD2,
ARFIP2, PNPLA5, RAB37, STMN2, PHF14, CIP2A, LDLRAD3, HOXA3, RMDN1, SIGIRR, LAIR2, SVIP, SIPA1L3, POU3F3, VOPP1, NCKAP5, MSANTD3, VPS37C, POGLUT3, SEC16A, INTS2, FBXW9, DNASE2, OCEL1, NBEA,
NVL, MIR141, SPAG16, UBXN6, N4BP3, MXI1, NRXN1, RPS3A, KDELR3, BHLHE41, LSS, HRH1, CYP2C8, GSDMC, TXLNGY, WNT10A, RFFL, FANCL, MXRA8, AVIL, MRPL17, MRPL18, CPA2, CD99L2, MTFR1,
STAMBPL1, FNIP1, MOXD1, AKTIP, SYTL2, SLC25A23, GIT2, PRPF19, RASSF5, CDK14, F9, NAGK, GYPA, OSBPL3, CYP2A13, SEPTIN2, FNBP4, TCP11L2, POLD3, DDX18, PHTF2, YPEL2, REST, RCC2, COPB2,
MMP23B, TXNDC8, NUAK1, UGT2B4, SMPX, DUSP9, BET1L, FCER1G, YWHAH, COLEC10, VEGFD, CDK7, POU2F1, CDH24, OGA, GK, CORO1A, SLC25A48, TRMT61B, LRRC37A3, ANGPTL8, AMY2B, CYP4A11, MIR17, GRIN2A,
FOXN1, CALM2, NOSIP, GP9, SLC5A3, TMPRSS15, GEMIN8, LPO, SNTG1, MYO1A, E4F1, LYRM1, NHP2, MIR200A, RANBP6, PPP6C, CASTOR1, UBA6, ZYG11B, NPY1R, WDR7, MTIF2, ZNRF3, THADA, PAMR1,
NSUN5, PHOSPHO2, MRPL22, MYO1G, POLRMT, C1D, LONRF1, HAUS1, LILRB1, SCGB3A1, DHDH, IL22RA1, RASL10A, COG1, THSD7A, GPR87, PDIK1L, IFNGR2, BTBD9, DYNLT2B, HERC3, PPP4R2, TM4SF5, NCLN, NEURL2,
DDHD1, ABLIM3, RTN1, PSMD13, MIR22HG, HERC5, BCO1, RPL4, EPRS1, TMCC1, MXD4, MMP19, UCHL5, APLP1, TLN1, SLC39A11, FBLIM1, LONRF3, PCDH9, N4BP1, DYRK1A, SEMA6D, PITPNM1, TLE3, PDE9A,
TIMM13, CARMIL1, GCA, PLEKHA2, SNU13, MIR122, ST6GALNAC2, RXRB, TG, FLCN, TREX1, LIPA, HEY1, CCNF, RCN3, CFP, PDSS1, MEIS1, ACTN2, DPH5, SGPL1, ATOSA, GNG7, BAG4, PPFIBP2,
TMEM45A, LRIG3, STAG1, ZFR, WAS, UPP2, CPLX1, LARP6, MCC, PNKD, NR2C1, CCT8, PEX19, MADD, YES1, PRKAG2, ARL5A, HEBP1, SAMD9L, BST1, RPL28, RPL27, ANO1, ELOVL7, RAD17,
LAMB1, CCT5, CACNA1C, KLK1, SMARCA4

Gene set: Cell Transformation, Neoplastic
Link: http://ctdbase.org/detail.go?type=disease&acc=MESH:D002471
